GO term: syncytium formation by cell-cell fusion
Species: Macaca mulatta
Database: Gene Ontology annotations
Description: The formation of a syncytium, a mass of cytoplasm containing several nuclei enclosed within a single plasma membrane, by the fusion of the plasma membranes of two or more individual cells.
Identifier: GO:0000768
Synonyms: syncytium formation by plasma membrane fusion
Parent terms: is a cell-cell fusion
Child terms with annotated genes: myoblast fusion (16); macrophage fusion (1); osteoclast fusion (4)
Aspect: biological process
Evidence codes: IEA electronic annotation

Genes annotated directly (2):
- ERVFRD-1 (endogenous retrovirus group FRD member 1, envelope): involved in, IEA
- LOC114676987 (uncharacterized LOC114676987): involved in, IEA

Further genes annotated to more specific terms (17):
ADAMTS15 ADAMTS5 ADGRB3 CD81 CD9 DCSTAMP DOCK1 DOCK2 DOCK5 ERVMER34-1 ERVV-1 ERVV-2 MYMK NPHS1 PTGFRN SH3PXD2A TCTA
